Gene set: BK-virus nephropathy
Species: Homo sapiens
Database: Enrichr library Rare Diseases GeneRIF ARCHS4 Predictions
Set type: genes associated with a disease
Resource: https://www.ncbi.nlm.nih.gov/gene/about-generif

Genes (200):
ABCA7, ABTB1, ADA2, ADAM8, ADCY7, ADGRE2, ADGRE5, AKNA, ALOX5, AOAH, AP5B1, APBB1IP, APOBEC3A, APOBR, APOL3, APOL6, ARAP1, ARHGAP25, ARHGAP27, ARHGAP30, ARHGAP4, ARHGAP45, ARHGAP9, ARHGEF1, ARRB2,
BCL3, BTN3A1, BTN3A3, C5AR1, CCDC88B, CCR1, CD274, CD4, CD53, CDC42SE1, CFP, CORO1A, CSF2RB, CSK, CTSS, CYBA, CYTH1, CYTH4, DHX58, DOCK2, DOCK8, DPEP2, DTX3L, EFHD2, EHBP1L1,
EHD1, ELF4, ELL, EPSTI1, EVI2B, FCGR3A, FGD3, FGR, FMNL1, FPR1, GBP1, GBP2, GMIP, GNAI2, GPSM3, GRK2, GRK6, HCK, HCLS1, HELZ2, HLA-A, HLA-B, HLA-C, HLA-E, IKZF1,
IL10RA, IL17RA, IL4R, IL6R, IRF1, IRF7, IRF9, ITGAX, JAK3, KLF13, LAPTM5, LCP1, LCP2, LGALS9, LILRA3, LILRA6, LILRB1, LILRB2, LILRB3, LITAF, LRCH4, LRP10, LRRC25, LSP1, LYN,
MAN2B1, MGAT1, MOB3A, MPEG1, MVP, MX2, MYD88, MYO1F, MYO1G, MYO9B, NADK, NBEAL2, NCF1, NCF1B, NCF1C, NCF2, NCF4, NCKAP1L, NFAM1, NFKB2, NINJ1, NLRC5, NOD2, OAS1, OAS2,
OGFR, OSCAR, PARP10, PARP12, PARP14, PARVG, PIK3AP1, PIK3CD, PIK3R5, PILRA, PLCB2, PLEKHO1, PLEKHO2, PPM1M, PPP1R18, PRKCD, PSD4, PSTPIP1, PTAFR, PTPN6, PTPRC, RAC2, RAPGEF1, RASAL3, RASSF5,
RELB, RHOG, RIN3, RNF166, RNF19B, RNF213, RPS6KA1, SAMHD1, SBNO2, SECTM1, SELPLG, SH3BP1, SHKBP1, SIGLEC9, SIPA1, SLC15A3, SMAP2, SPI1, SQOR, STAT6, STX11, STXBP2, SUN2, TAGAP, TAP1,
TCIRG1, TEP1, THEMIS2, TLR2, TLR8, TMC6, TMEM127, TNFAIP2, TNFRSF14, TNFRSF1B, TNIP1, TRAF1, TRIM22, TRIM25, TYK2, TYMP, UNC93B1, VASP, VAV1, VSIR, WAS, WIPF1, XPO6, ZC3H12A, ZDHHC18
